amino acid:sodium symporter activity
Macaca mulatta, Gene Ontology annotations

Enables the transfer of a solute or solutes from one side of a membrane to the other according to the reaction: amino acid(out) + Na+(out) = amino acid(in) + Na+(in).

Identifier: GO:0005283
Synonyms: sodium/excitatory amino acid symporter activity; sodium:amino acid symporter activity
Parent terms: is a amino acid:monoatomic cation symporter activity; is a solute:sodium symporter activity
Child terms with annotated genes: neutral L-amino acid:sodium symporter activity (6); proline:sodium symporter activity (3); gamma-aminobutyric acid:sodium:chloride symporter activity (6); neutral, basic amino acid:sodium:chloride symporter activity (1); glutamate:sodium symporter activity (5); alanine:sodium symporter activity (2); neutral L-amino acid:sodium:chloride symporter activity (1)
Aspect: molecular function
Evidence codes: IBA biological aspect of ancestor; IEA electronic annotation

Genes annotated directly (1):
- SLC6A9 (solute carrier family 6 member 9): enables, IEA; IBA

Genes annotated directly: enables, IEA (5):
SLC38A2, SLC38A4, SLC6A1, SLC6A11, SLC6A6

Further genes annotated to more specific terms (15):
- SLC6A8 (solute carrier family 6 member 8)
- SLC6A20 (solute carrier family 6 member 20)
- SLC1A7 (solute carrier family 1 member 7)
- SLC6A7 (solute carrier family 6 member 7)
- SLC6A12 (solute carrier family 6 member 12)
- SLC6A15 (solute carrier family 6 member 15)
- SLC6A13 (solute carrier family 6 member 13)
- SLC6A18 (solute carrier family 6 member 18)
- SLC1A6 (solute carrier family 1 member 6)
- SLC6A14 (solute carrier family 6 member 14)
- SLC6A5 (solute carrier family 6 member 5)
- SLC1A3 (solute carrier family 1 member 3)
- SLC38A7 (solute carrier family 38 member 7)
- SLC1A2 (solute carrier family 1 member 2)
- SLC1A1 (solute carrier family 1 member 1)
